Organism: Saccharomyces cerevisiae S288C
Source: Saccharomyces Genome Database phenotype annotations

Genes whose perturbation gives this phenotype (4):
- KAR3 (Kar3p): null, classical genetics, abrogation of the hydroxyurea-induced increase in activity of Isc1p, assayed using sphingomyelinase  PMID:32205408
- MAD1 (coiled-coil domain-containing protein MAD1): null, classical genetics, abrogation of the hydroxyurea-induced increase in activity of Isc1p, assayed using sphingomyelinase  PMID:32205408
- BUB1 (protein kinase BUB1): null, classical genetics, abrogation of the hydroxyurea-induced increase in activity of Isc1p, assayed using sphingomyelinase  PMID:32205408
- BIM1 (microtubule-binding protein BIM1): null, classical genetics, abrogation of the hydroxyurea-induced increase in activity of Isc1p, assayed using sphingomyelinase  PMID:32205408

Phenotype: protein activity: decreased (hydroxyurea)
Parent terms: is a protein activity: decreased
